brain glioma
Caenorhabditis elegans, Alliance of Genome Resources disease annotations

A brain cancer that has material basis in glial cells.

Identifier: DOID:0060108
Synonyms: Familial Glioma of Brain
Parent terms: is a brain cancer; is a high grade glioma
Child terms with annotated genes: brain glioblastoma multiforme (2); chordoid glioma (1); brain stem glioma (1)
Evidence codes: IEA electronic annotation

Associated genes (15):
- gpd-1 (Glyceraldehyde-3-phosphate dehydrogenase 1): marker via orthology, IEA based on Gapdh (Rno)
- pha-4 (Defective pharyngeal development protein 4): marker via orthology, IEA based on FOXA1 (Hsa)
- ver-1 (Protein ver-1): marker via orthology, IEA based on KDR (Hsa)
- let-23 (Receptor tyrosine-protein kinase let-23;receptor protein-tyrosine kinase): implicated via orthology, IEA based on EGFR (Hsa)
- ced-9 (Apoptosis regulator ced-9): marker via orthology, IEA based on Bcl2 (Rno)
- his-72 (Histone H3.3 type 2): implicated via orthology, IEA based on H3-3A (Hsa)
- dep-1 (Receptor-type tyrosine-protein phosphatase dep-1): marker via orthology, IEA based on PTPRB (Hsa)
- ced-3 (Cell death protein 3 subunit p17): implicated via orthology, IEA based on Casp3 (Rno)
- ver-3 (Tyrosine-protein kinase receptor ver-3): marker via orthology, IEA based on KDR (Hsa)
- age-1 (Phosphatidylinositol 3-kinase age-1): implicated via orthology, IEA based on Pi3K92E (Dme)
- gpd-4 (Glyceraldehyde-3-phosphate dehydrogenase 4): marker via orthology, IEA based on Gapdh (Rno)
- his-71 (Histone H3.3 type 1): implicated via orthology, IEA based on H3-3A (Hsa)
- gpd-2 (Glyceraldehyde-3-phosphate dehydrogenase 2): marker via orthology, IEA based on Gapdh (Rno)
- ver-4 (Tyrosine-protein kinase receptor ver-4): marker via orthology, IEA based on KDR (Hsa)
- gpd-3 (Glyceraldehyde-3-phosphate dehydrogenase 3): marker via orthology, IEA based on Gapdh (Rno)

Further genes annotated to more specific terms (3):
- eef-2 (Elongation factor 2)
- ncam-1 (NCAM (neural cell adhesion molecule) homolog)
- pkc-2 (Protein kinase C;Protein kinase C-like 2)
